AKR7L (Homo sapiens): relations recorded in curated interaction databases

AKR7L interacts with AKR7A2 (BioGRID) [PMID 33961781]; AKR7A3 (IntAct/BioGRID) [PMID 26186194, 28514442, 33961781]; C12orf43 (BioGRID) [PMID 33961781]; CCDC97 (BioGRID) [PMID 33961781]; CLASP2 (BioGRID) [PMID 33961781]; CXCR6 (BioGRID) [PMID 33961781]; DDX39A (BioGRID) [PMID 32393512]; DDX46 (BioGRID) [PMID 33961781]; DDX47 (BioGRID) [PMID 33961781]; DDX49 (BioGRID) [PMID 33961781]; DDX55 (BioGRID) [PMID 33961781]; DGCR8 (BioGRID) [PMID 33961781]; DHX16 (BioGRID) [PMID 33961781]; DHX36 (BioGRID) [PMID 33961781]; DHX38 (BioGRID) [PMID 33961781]; DHX40 (BioGRID) [PMID 33961781]; DST (BioGRID) [PMID 33961781]; ELOA (BioGRID) [PMID 33961781]; ESF1 (BioGRID) [PMID 33961781]; FAM117A (BioGRID) [PMID 33961781]; FBXW5 (BioGRID) [PMID 33961781]; FOCAD (BioGRID) [PMID 33961781]; GCFC2 (BioGRID) [PMID 33961781]; GIGYF2 (BioGRID) [PMID 33961781]; GPKOW (BioGRID) [PMID 33961781].
AKR7L interacts with GTF2F1 (BioGRID) [PMID 33961781]; GTF2F2 (BioGRID) [PMID 33961781]; HABP4 (BioGRID) [PMID 33961781]; HDGFL2 (BioGRID) [PMID 33961781]; HEXIM1 (BioGRID) [PMID 33961781]; KIF2A (BioGRID) [PMID 33961781]; MACF1 (BioGRID) [PMID 33961781]; MAP1A (BioGRID) [PMID 33961781]; MAP9 (BioGRID) [PMID 33961781]; MARK2 (BioGRID) [PMID 33961781]; MARK3 (BioGRID) [PMID 33961781]; MCM10 (BioGRID) [PMID 33961781]; NEMF (BioGRID) [PMID 33961781]; NVL (BioGRID) [PMID 33961781]; NXT2 (BioGRID) [PMID 33961781]; PARD3 (BioGRID) [PMID 33961781]; PDCD11 (BioGRID) [PMID 33961781]; PEF1 (BioGRID) [PMID 33961781]; PHF8 (BioGRID) [PMID 33961781]; PINX1 (BioGRID) [PMID 33961781]; PKHD1 (BioGRID) [PMID 33961781]; PNISR (BioGRID) [PMID 33961781]; PNMA8A (BioGRID) [PMID 33961781]; POLR1G (BioGRID) [PMID 33961781]; PPFIBP1 (BioGRID) [PMID 33961781].
AKR7L interacts with PPIL4 (BioGRID) [PMID 33961781]; RBM6 (BioGRID) [PMID 33961781]; RBMXL1 (BioGRID) [PMID 33961781]; RFC1 (BioGRID) [PMID 33961781]; RFC5 (BioGRID) [PMID 33961781]; RIOK1 (BioGRID) [PMID 33961781]; RIOK2 (BioGRID) [PMID 33961781]; RPP25 (BioGRID) [PMID 33961781]; RPP38 (BioGRID) [PMID 33961781]; RPP40 (BioGRID) [PMID 33961781]; SCYL1 (BioGRID) [PMID 33961781]; SPATS2 (BioGRID) [PMID 33961781]; SPATS2L (BioGRID) [PMID 33961781]; SRFBP1 (BioGRID) [PMID 33961781]; SRPK1 (BioGRID) [PMID 33961781]; SRRT (BioGRID) [PMID 33961781]; STRBP (BioGRID) [PMID 33961781]; TRIP4 (BioGRID) [PMID 33961781]; UBR3 (BioGRID) [PMID 33961781]; UPF2 (BioGRID) [PMID 33961781]; UPF3B (BioGRID) [PMID 33961781]; YTHDF1 (BioGRID) [PMID 33961781]; ZRANB2 (BioGRID) [PMID 33961781].